Organism: Schizosaccharomyces pombe
Source: PomBase single-locus phenotype annotations

Genes whose perturbation gives this phenotype (7):
- myp2 (Myo3-like myosin II heavy chain myp2): myp2delta (deletion, microscopy) PMID:16772338
- arp3 (ARP2/3 actin-organizing complex actin-related protein subunit Arp3): arp3-c1 (amino_acid_mutation, Not assayed or wild type, microscopy) PMID:16864655
- chs2 (chitin synthase-like protein 2): chs2delta (deletion, microscopy) PMID:16772338
- adf1 (cofilin): adf1-M3 (amino_acid_mutation, Not assayed or wild type, microscopy) PMID:34613787
- wsp1 (actin assembly factor): wsp1delta (deletion, microscopy) PMID:16864655
- for3 (formin For3): for3delta (deletion, microscopy) PMID:24127216
- myo1 (myosin I myo1): myo1delta (deletion, microscopy) PMID:16864655

Phenotype: decreased rate of actomyosin contractile ring disassembly
A cellular process phenotype observed in the vegetative growth phase of the life cycle in which the rate, or speed, of actomyosin contractile ring disassembly is decreased. Contractile ring disassembly is the part of cytokinesis in which the actomyosin contractile ring is disaggregated into its constituent components.
Identifier: FYPO:0003014
Synonyms: decreased rate of actomyosin contractile ring disassembly during vegetative growth; decreased rate of contractile ring disassembly; decreased rate of cytokinetic contractile ring disassembly; decreased rate of mitotic contractile ring disassembly; reduced rate of actomyosin contractile ring disassembly
Parent terms: is a abnormal actomyosin contractile ring disassembly
